Chemo‐resistant cancer cell, Biliary tract, Biliary tract cancer
Homo sapiens, CellMarker 2.0

Papers: CD133 has been consistently reported to be a marker of chemo‐resistant cancer cell, which are enriched after treatment,. Hepatology (Baltimore, Md.) 2019 (PMID 31879968)
Tissue: Biliary tract
Condition: Biliary tract cancer

Marker genes (1):
- PROM1 (prominin 1): reported as CD133; experiment (PMID 31879968)
